# Human alphaherpesvirus 3 uracil-DNA glycosylase (gene: ORF59)

Organism: Homo sapiens
Source: Enrichr library Virus-Host PPI P-HIPSTer 2020
Set type: human proteins that interact, or are predicted to interact, with a virus or viral protein
Resource: http://phipster.org/

Genes (12):
- BAG3 (BAG cochaperone 3)
- ELAVL1 (ELAV like RNA binding protein 1)
- EZR (ezrin)
- FN1 (fibronectin 1)
- GRB2 (growth factor receptor bound protein 2)
- NPM1 (nucleophosmin 1)
- PTS (6-pyruvoyltetrahydropterin synthase)
- RAD23B (RAD23 nucleotide excision repair protein B)
- SRC (SRC proto-oncogene, non-receptor tyrosine kinase)
- STAT3 (signal transducer and activator of transcription 3)
- SUMO2 (small ubiquitin like modifier 2)
- UNG (uracil DNA glycosylase)
